PMC5998734-mmc3.xlsx-PLURIPOTENT-NR0B1 NR0B1
Homo sapiens, Enrichr library Rummagene transcription factors

Study: PMC5998734
Set type: gene sets mined from supplementary tables of open-access papers
Resource: https://rummagene.com/

Genes (27):
JARID2 KDM4C KLF4 LIN28A MAX MBD3 MYCN NANOG NANOGP1 NANOGP8 NR5A2 POU5F1 POU5F1B PRMT6 REST SALL4 SMAD1 SMARCC1 SOX2 STAT3 TBX3 TCF3 TCL1A WDR5 ZFP42
ZFP57 ZFX
